regulation of gastrulation
Homo sapiens, Harmonizome dataset GO Biological Process Annotations 2015

Any process that modulates the rate or extent of gastrulation. Gastrulation is the complex and coordinated series of cellular movements that occurs at the end of cleavage during embryonic development of most animals. (Gene Ontology, GO_0010470)

Link: http://amigo.geneontology.org/amigo/term/GO:0010470
Set type: biological process

Genes (30):
ADIPOQ, APOA1, BMPR1A, COL5A1, COL5A2, DKK1, DUSP6, FGFR1, FOXA2, FZD7, HNF1B, HNF4A, IL1RN, KLF4, LHX1, MAP2K5, MAPK7, MESP1, MYADM, NODAL, OSR1, OSR2, OTX2, RACK1, SCX,
SFRP2, SOX17, TENM4, TGIF1, WNT3A
